Organism: Mus musculus
Source: MSigDB 2026.2.Mm, Mammalian Phenotype Ontology

Members (11):
Alkbh1 Ascl2 Ddx3x Hand1 Ldoc1 Mecr Ncoa6 Pcgf6 Socs3 Sp3 Tlk2

Gene set: MP_DECREASED_SPONGIOTROPHOBLAST_CELL_NUMBER
reduction in the number of trophoblast cells that arise in the junctional zone of the placenta
Exact source: MP:0030989
